microRNA set: cerebral cortex regionalization (GO:0021796)
Species: Mus musculus
Database: miEAA, GO Annotations indirect mature

microRNAs (17):
- mmu-miR-29b-3p
- mmu-miR-541-5p
- mmu-miR-29a-3p
- mmu-miR-295-5p
- mmu-miR-3059-5p
- mmu-miR-1298-5p
- mmu-miR-3071-5p
- mmu-miR-3473c
- mmu-miR-124-3p
- mmu-miR-291a-3p
- mmu-miR-34b-5p
- mmu-miR-294-5p
- mmu-miR-7a-5p
- mmu-miR-664-3p
- mmu-miR-692
- mmu-miR-582-5p
- mmu-miR-343
